Organism: Homo sapiens
Source: Enrichr library Rummagene kinases
Set type: gene sets mined from supplementary tables of open-access papers
Resource: https://rummagene.com/

Genes (36):
- DEK (DEK proto-oncogene)
- DDB2 (damage specific DNA binding protein 2)
- DHX9 (DExH-box helicase 9)
- DLX2 (distal-less homeobox 2)
- EPHA3 (EPH receptor A3)
- UBTD1 (ubiquitin domain containing 1)
- DUSP16 (dual specificity phosphatase 16)
- DHCR24 (24-dehydrocholesterol reductase)
- FASTK (Fas activated serine/threonine kinase)
- FOXM1 (forkhead box M1)
- E2F1 (E2F transcription factor 1)
- GLB1 (galactosidase beta 1)
- GNG11 (G protein subunit gamma 11)
- DPY30 (dpy-30 histone methyltransferase complex regulatory subunit)
- EWSR1 (EWS RNA binding protein 1)
- FXR1 (FMR1 autosomal homolog 1)
- EZH2 (enhancer of zeste 2 polycomb repressive complex 2 subunit)
- G6PD (glucose-6-phosphate dehydrogenase)
- GRK6 (G protein-coupled receptor kinase 6)
- GKN1 (gastrokine 1)
- CXCL2 (C-X-C motif chemokine ligand 2)
- GATA4 (GATA binding protein 4)
- ENDOG (endonuclease G)
- FBXO31 (F-box protein 31)
- DUSP3 (dual specificity phosphatase 3)
- GAPDH (glyceraldehyde-3-phosphate dehydrogenase)
- ETS2 (ETS proto-oncogene 2, transcription factor)
- EHF (ETS homologous factor)
- FOXO3 (forkhead box O3)
- DGCR8 (DGCR8 microprocessor complex subunit)
- ETS1 (ETS proto-oncogene 1, transcription factor)
- CXCL1 (C-X-C motif chemokine ligand 1)
- CXCL3 (C-X-C motif chemokine ligand 3)
- CCN1 (cellular communication network factor 1)
- ERRFI1 (ERBB receptor feedback inhibitor 1)
- FOS (Fos proto-oncogene, AP-1 transcription factor subunit)

Gene list: PMC9240351-Table1.DOCX-0-CSNK2A1 CSNK2A1
Study: PMC9240351
